centronuclear myopathy 6 with fiber-type disproportion
Rattus norvegicus, Alliance of Genome Resources disease annotations

An autosomal recessive centronuclear myopathy that is characterized by onset in infancy or early childhood of slowly progressive centronuclear myopathy that has material basis in homozygous or compound heterozygous mutation in the ZAK gene on 2q31.1.

Identifier: DOID:0111221
Synonyms: CNM6
Parent terms: is a autosomal recessive centronuclear myopathy
Evidence codes: IEA electronic annotation

Associated genes (1):
- Map3k20 (mitogen-activated protein kinase kinase kinase 20): implicated via orthology, IEA based on MAP3K20 (Hsa)
